Organism: Homo sapiens
Source: Harmonizome dataset DisGeNET Gene-Disease Associations
Set type: disease
Association: gene-disease associations curated from genetic association studies
Measurement: genetic association by data aggregation from genome-wide association and other genetic association studies

Genes (55):
- CSF3 (colony stimulating factor 3)
- PCSK9 (proprotein convertase subtilisin/kexin type 9)
- TYRO3 (TYRO3 protein tyrosine kinase)
- TNC (tenascin C)
- ACE (angiotensin I converting enzyme)
- FBN1 (fibrillin 1)
- STPG4 (sperm-tail PG-rich repeat containing 4)
- APOE (apolipoprotein E)
- LOX (lysyl oxidase)
- IL5 (interleukin 5)
- MMP8 (matrix metallopeptidase 8)
- CTLA4 (cytotoxic T-lymphocyte associated protein 4)
- ADAMTS1 (ADAM metallopeptidase with thrombospondin type 1 motif 1)
- CXCR2 (C-X-C motif chemokine receptor 2)
- ALB (albumin)
- TLR4 (toll like receptor 4)
- CRP (C-reactive protein)
- CXCL1 (C-X-C motif chemokine ligand 1)
- JAK2 (Janus kinase 2)
- THBS1 (thrombospondin 1)
- MMP1 (matrix metallopeptidase 1)
- AGT (angiotensinogen)
- CCN2 (cellular communication network factor 2)
- SAA1 (serum amyloid A1)
- ULK4 (unc-51 like kinase 4)
- PTH (parathyroid hormone)
- F12 (coagulation factor XII)
- MMP9 (matrix metallopeptidase 9)
- MMP2 (matrix metallopeptidase 2)
- CCL2 (C-C motif chemokine ligand 2)
- LRP1 (LDL receptor related protein 1)
- PLAT (plasminogen activator, tissue type)
- FKBP11 (FKBP prolyl isomerase 11)
- IL6 (interleukin 6)
- MYLK (myosin light chain kinase)
- C1QTNF3 (C1q and TNF related 3)
- F3 (coagulation factor III, tissue factor)
- ADAMTS4 (ADAM metallopeptidase with thrombospondin type 1 motif 4)
- VWF (von Willebrand factor)
- CD40LG (CD40 ligand)
- MMP12 (matrix metallopeptidase 12)
- HMGA2 (high mobility group AT-hook 2)
- BHLHE40 (basic helix-loop-helix family member e40)
- TNF (tumor necrosis factor)
- SH2B3 (SH2B adaptor protein 3)
- TNNI3 (troponin I3, cardiac type)
- PRKG1 (protein kinase cGMP-dependent 1)
- ACTA2 (actin alpha 2, smooth muscle)
- MMP3 (matrix metallopeptidase 3)
- PECAM1 (platelet and endothelial cell adhesion molecule 1)
- BGLAP (bone gamma-carboxyglutamate protein)
- IL18 (interleukin 18)
- DHX9 (DExH-box helicase 9)
- SERPINE1 (serpin family E member 1)
- RETN (resistin)

Gene list: Acute Aortic Dissection
Link: https://www.disgenet.org/browser/0/1/0/C0241868
